Organism: Arabidopsis thaliana
Source: Gene Ontology annotations
Aspect: molecular function
Evidence codes: IBA biological aspect of ancestor; IDA direct assay; IEA electronic annotation

Genes annotated directly (4):
- SGS3 (XS domain-containing protein / XS zinc finger domain-containing protein-like protein): enables, IDA (has input AGO7; part of miRNA-mediated gene silencing by inhibition of translation) PMID:34192539; IBA
- AT3G11770 (Polynucleotidyl transferase, ribonuclease H-like superfamily protein): enables, IDA PMID:28463111; IEA
- AT5G48350 (Polynucleotidyl transferase, ribonuclease H-like superfamily protein): enables, IEA
- AT5G06450 (Polynucleotidyl transferase, ribonuclease H-like superfamily protein): enables, IDA PMID:28463111; IEA

GO term: RISC complex binding
Binding to a RISC complex.
Identifier: GO:1905172
Synonyms: RNA-induced silencing complex binding
Parent terms: is a ribonucleoprotein complex binding
